Organism: Dictyostelium discoideum
Source: Gene Ontology annotations
Aspect: biological process
Evidence codes: IBA biological aspect of ancestor

Genes annotated directly: involved in, IBA (9):
- ireA (IRE family protein kinase)
- irlA (IRE family protein kinase)
- irlB-1 (IRE family protein kinase)
- irlB-2 (IRE family protein kinase)
- irlC (IRE family protein kinase)
- irlD (IRE family protein kinase)
- irlE (IRE family protein kinase)
- irlF-1 (IRE family protein kinase)
- irlF-2 (IRE family protein kinase)

GO term: IRE1-mediated unfolded protein response
The series of molecular signals mediated by the endoplasmic reticulum stress sensor IRE1 (Inositol-requiring transmembrane kinase/endonuclease). Begins with activation of IRE1 in response to endoplasmic reticulum (ER) stress, and ends with regulation of a downstream cellular process, e.g. transcription. One target of activated IRE1 is the transcription factor HAC1 in yeast, or XBP1 in mammals; IRE1 cleaves an intron of a mRNA coding for HAC1/XBP1 to generate an activated HAC1/XBP1 transcription factor, which controls the up regulation of UPR-related genes. At least in mammals, IRE1 can also signal through additional intracellular pathways including JNK and NF-kappaB.
Identifier: GO:0036498
Synonyms: endoplasmic reticulum unfolded protein response; IRE1 signaling; IRE1 branch of UPR; UPR signaling by IRE1 stress sensor
Parent terms: is a endoplasmic reticulum unfolded protein response
